Organism: Homo sapiens
Source: Harmonizome dataset GO Biological Process Annotations 2015
Set type: biological process

Genes (908):
AACS, AADAT, AARS1, AARS2, AASDH, AASS, ABAT, ABCB11, ABCC1, ABCC3, ABCD1, ABCD2, ABCD3, ABCG2, ABHD10, ABHD5, ACAA1, ACAA2, ACACA, ACACB, ACAD11, ACAD8, ACADL, ACADM, ACADS,
ACADSB, ACADVL, ACAT1, ACLY, ACMSD, ACO1, ACO2, ACOD1, ACOT1, ACOT11, ACOT12, ACOT2, ACOT4, ACOT7, ACOT8, ACOX1, ACOX2, ACOX3, ACOXL, ACSBG1, ACSBG2, ACSF2, ACSF3, ACSL1, ACSL3,
ACSL4, ACSL5, ACSL6, ACSM1, ACSM2A, ACSM2B, ACSM3, ACSM4, ACSM5, ACSM6, ACSS1, ACSS2, ACY1, ADH7, ADHFE1, ADI1, ADIPOQ, ADIPOR1, ADIPOR2, ADPGK, ADSS1, ADSS2, AFMID, AGMAT, AGMO,
AGRN, AGXT, AGXT2, AHCY, AIMP1, AIMP2, AKR1A1, AKR1C1, AKR1C2, AKR1C3, AKR1C4, AKR1D1, ALB, ALDH18A1, ALDH1A2, ALDH1A3, ALDH1L1, ALDH1L2, ALDH4A1, ALDH5A1, ALDH6A1, ALDH7A1, ALDH8A1, ALDH9A1, ALDOA,
ALDOB, ALDOC, ALKBH7, ALOX12, ALOX12B, ALOX15, ALOX15B, ALOX5, ALOX5AP, ALOXE3, AMACR, AMDHD1, AMDHD2, AMT, ANGPT1, ANGPTL3, AOPEP, APIP, ARG1, ARG2, ARSB, ART4, ARV1, AS3MT, ASL,
ASNS, ASNSD1, ASPA, ASPG, ASRGL1, ASS1, ATF4, ATG7, ATIC, ATP7A, ATP8B1, AUH, AZIN2, B3GALT6, B3GAT1, B3GAT2, B3GAT3, B3GNT1, B3GNT2, B3GNT3, B3GNT4, B3GNT7, B4GALT1, B4GALT2, B4GALT3,
B4GALT4, B4GALT5, B4GALT6, B4GALT7, BAAT, BBOX1, BCAN, BCAT1, BCAT2, BCKDHA, BCKDHB, BCKDK, BCO2, BDH2, BGN, BHMT, BHMT2, BPGM, BPHL, BPNT1, BPNT2, BRCA1, BSG, BTD, C3,
CACNA1A, CAD, CARMIL1, CARNS1, CARS1, CARS2, CBR1, CBR4, CD74, CDO1, CH25H, CHPF, CHPF2, CHST1, CHST11, CHST12, CHST13, CHST14, CHST15, CHST2, CHST3, CHST5, CHST6, CHST7, CHST9,
CHSY1, CHSY3, CKB, CKM, CKMT2, CLN3, CMAS, CMPK1, CNDP2, CPS1, CPT1A, CPT1B, CPT1C, CPT2, CRABP2, CRAT, CROT, CRTAP, CRYL1, CS, CSAD, CSGALNACT1, CSGALNACT2, CSPG4, CSPG5,
CTH, CTNS, CTPS1, CTPS2, CYB5A, CYB5R3, CYP11A1, CYP17A1, CYP1A1, CYP1A2, CYP1B1, CYP26A1, CYP26B1, CYP26C1, CYP27A1, CYP2A13, CYP2A6, CYP2A7, CYP2B6, CYP2C18, CYP2C19, CYP2C8, CYP2C9, CYP2D6, CYP2E1,
CYP2F1, CYP2J2, CYP2R1, CYP2S1, CYP2U1, CYP2W1, CYP39A1, CYP46A1, CYP4A11, CYP4F12, CYP4F2, CYP4F22, CYP4F3, CYP4F8, CYP4V2, CYP7A1, CYP7B1, CYP8B1, CYTL1, D2HGDH, DAGLA, DAGLB, DALRD3, DAO, DARS1,
DARS2, DBT, DCN, DCT, DDAH1, DDAH2, DDC, DDO, DECR1, DECR2, DEGS1, DHFR, DHFR2, DHRS9, DHTKD1, DLAT, DLD, DLST, DMGDH, DNMT3A, DNMT3B, DPEP1, DPYD, DPYS, DSE,
DSEL, DTD1, DTD2, EARS2, ECH1, ECHDC2, ECHS1, ECI1, EDN1, EDN2, EEF1E1, EGFLAM, EGLN1, EGLN2, EGLN3, EHHADH, EIF2B1, EIF2B2, EIF2B4, ELOVL1, ELOVL2, ELOVL3, ELOVL4, ELOVL5, ELOVL6,
ELOVL7, ENO1, ENO2, ENO3, ENOPH1, ENOSF1, ENPP1, EPHX2, EPRS1, ERO1A, ERO1B, ETFDH, ETHE1, EXT1, EXT2, EXTL1, EXTL2, EXTL3, FA2H, FAAH, FABP3, FABP6, FADS1, FADS2, FADS3,
FADS6, FAH, FARS2, FARSA, FARSB, FASN, FAXDC2, FCER1A, FDXACB1, FH, FMO1, FMO2, FMOD, FN3K, FOLH1, FOLR1, FPGS, FTCD, G6PC1, GAD1, GAD2, GADL1, GALNS, GAMT, GAPDH,
GAPDHS, GARS1, GART, GATB, GATC, GATM, GBA2, GCAT, GCDH, GCH1, GCK, GCKR, GCLC, GCLM, GCSH, GFPT1, GFPT2, GGH, GGT1, GGT5, GGT6, GGT7, GGTLC1, GGTLC2, GHR,
GLB1, GLCE, GLDC, GLS, GLS2, GLUD1, GLUD2, GLUL, GLYAT, GMPS, GNE, GNMT, GNS, GOT1, GOT1L1, GOT2, GPAM, GPAT4, GPC1, GPC2, GPC3, GPC4, GPC5, GPC6, GPI,
GPT, GPT2, GPX1, GPX4, GRHPR, GSS, GSTO1, GSTO2, GSTZ1, GXYLT1, HAAO, HACD1, HACD2, HACD3, HACD4, HACL1, HADH, HADHA, HADHB, HAL, HAO1, HAO2, HARS1, HARS2, HDC,
HEXA, HEXB, HGD, HIBADH, HIBCH, HIF1A, HK1, HK2, HK3, HKDC1, HLCS, HMGCL, HNF4A, HOGA1, HPD, HPDL, HPGD, HPGDS, HPSE, HS3ST3B1, HS3ST4, HS3ST5, HS6ST1, HS6ST2, HS6ST3,
HSD17B10, HSD17B12, HSD17B4, HSD17B8, HSD3B7, HSPG2, HTT, HYAL1, HYAL4, IARS1, IARS2, IDH1, IDH2, IDH3A, IDH3B, IDH3G, IDNK, IDO1, IDO2, IDS, IDUA, IGF1, IL1RN, IVD, KARS1,
KERA, KMO, KYAT1, KYAT3, KYNU, L2HGDH, LARS1, LARS2, LDHA, LDHB, LDHC, LEP, LGSN, LIAS, LIPC, LIPE, LIPF, LIPT2, LPIN1, LPIN2, LPIN3, LPL, LPO, LRAT, LTA4H,
LTC4S, LUM, LYPLA1, LYPLA2, MAMDC2, MAPK14, MAPKAPK2, MARS1, MARS2, MAT1A, MCAT, MCCC1, MCCC2, MCEE, MDH1, MDH1B, MDH2, ME1, ME2, ME3, MECP2, MECR, MGLL, MGST2, MIF,
MINPP1, MLYCD, MMAA, MMUT, MORC2, MPC1, MPC2, MPO, MPST, MRI1, MSMO1, MSRA, MTAP, MTARC1, MTARC2, MTHFD1, MTHFD1L, MTHFD2, MTHFD2L, MTHFR, MTR, MTRR, MYO5A, NAGK, NAGS,
NANP, NARS1, NARS2, NCAN, NCF1, NDNF, NDST1, NDST2, NDST3, NDST4, NDUFAB1, NDUFS6, NFS1, NIT2, NNT, NOS1, NOS2, NOS3, NOX4, NOXRED1, NPC1, NPL, NR1H4, NR5A2, OAT,
OCLN, ODC1, OGDH, OGDHL, OGN, OLAH, OMD, OTC, OXSM, P4HA1, P4HA2, P4HB, PADI1, PADI2, PADI3, PADI4, PADI6, PAH, PAPSS1, PAPSS2, PARK7, PARS2, PC, PCBD1, PCCA,
PCCB, PCK1, PCK2, PCYOX1, PCYOX1L, PDHA1, PDHA2, PDHB, PDHX, PDK1, PDK2, PDK3, PDK4, PDP1, PDP2, PDPN, PDPR, PDZD11, PECR, PEPD, PER2, PEX13, PEX2, PEX7, PFAS,
PFKFB1, PFKFB2, PFKFB3, PFKFB4, PFKL, PFKM, PFKP, PGAM1, PGAM2, PGAM4, PGD, PGK1, PGK2, PGM1, PHGDH, PHYH, PIPOX, PKLR, PKM, PLA2G10, PLA2G15, PLA2G1B, PLA2G3, PLA2G4A, PLA2G4C,
PLA2G4F, PLA2G5, PLOD1, PLP1, PLPBP, PNP, PNPLA8, PON1, PON3, POR, PPA1, PPA2, PPARA, PPARD, PPARG, PPARGC1A, PPAT, PPP2R5D, PRDX4, PRELP, PRG3, PRKAA1, PRKAA2, PRKAB1, PRKAB2,
PRKAG1, PRKAG2, PRKAG3, PRKAR2B, PRODH, PRODH2, PRPS1, PRXL2B, PSAT1, PSPH, PTGDS, PTGES, PTGES2, PTGES3, PTGIS, PTGR1, PTGR2, PTGS1, PTGS2, PTS, PXYLP1, PYCR1, PYCR2, PYCR3, QARS,
QDPR, QKI, QPRT, QRSL1, RARS1, RARS2, RDH10, RENBP, RGN, RNPEP, RNPEPL1, SARS1, SARS2, SC5D, SCD, SCD5, SCLY, SCP2, SCPEP1, SDC1, SDC2, SDC3, SDC4, SDHA, SDHB,
SDHC, SDHD, SDS, SDSL, SEPHS2, SESN2, SGPL1, SHMT1, SHMT2, SIRT4, SLC10A1, SLC10A2, SLC16A1, SLC16A3, SLC16A8, SLC16A9, SLC17A1, SLC17A3, SLC19A1, SLC1A3, SLC22A11, SLC22A12, SLC22A4, SLC23A1, SLC23A2,
SLC25A10, SLC25A15, SLC25A17, SLC25A21, SLC25A32, SLC26A1, SLC26A2, SLC27A1, SLC27A2, SLC27A3, SLC27A4, SLC27A5, SLC27A6, SLC2A1, SLC2A3, SLC2A9, SLC34A1, SLC35B2, SLC35B3, SLC35D1, SLC35D2, SLC3A1, SLC46A1, SLC5A6, SLC6A14,
SLC6A6, SLC6A8, SLC7A2, SLC7A4, SLC7A5, SLC7A6, SLC7A7, SLC7A8, SLCO1A2, SLCO1B1, SLCO1B3, SMS, SNCA, SPHK1, SPOCK2, SPOCK3, SPR, SQOR, SRD5A2, SRR, SSTR4, ST3GAL1, ST3GAL2, ST3GAL3, ST3GAL4,
ST3GAL6, ST6GAL1, STAR, STAT5A, STAT5B, STRA6, SUCLA2, SUCLG1, SUCLG2, SULF1, SULF2, SULT1A1, SULT1A2, SULT1B1, SULT1C2, SULT1C4, SULT1E1, SULT2A1, SULT2B1, SULT4A1, SUOX, SYK, TARS1, TARS2, TARS3,
TAT, TBXAS1, TDO2, TECR, TH, THEM4, THEM5, THNSL1, THNSL2, TLR2, TMLHE, TNFRSF1A, TNXB, TPH1, TPH2, TPI1, TST, TYMS, TYR, TYRP1, UCP3, UGDH, UGP2, UGT1A1, UGT1A10,
UGT1A3, UGT1A4, UGT1A5, UGT1A6, UGT1A7, UGT1A8, UGT1A9, UGT2A3, UGT2B10, UGT2B11, UGT2B15, UGT2B17, UGT2B28, UGT2B4, UGT2B7, UGT3A1, UGT3A2, UGT8, UPB1, URAD, UROC1, UROS, UST, VARS1, VARS2,
VCAN, WARS1, WARS2, XBP1, XYLT1, XYLT2, YARS1, YARS2

Set: organic acid metabolic process
The chemical reactions and pathways involving organic acids, any acidic compound containing carbon in covalent linkage. (Gene Ontology, GO_0006082)
Link: http://amigo.geneontology.org/amigo/term/GO:0006082
